forelimb digit 1 metacarpal
Mus musculus, Alliance of Genome Resources curated wild-type expression

Identifier: EMAPA:19112
Parent terms: is a metacarpal bone; part of forelimb digit 1
Aspect: anatomical structure

Genes expressed here (10):
- Cthrc1 (collagen triple helix repeat containing 1): (TS23, RNA in situ) PMID:21267068
- Cytl1 (cytokine-like 1): (TS23, RNA in situ) PMID:21267068
- Fgfrl1 (fibroblast growth factor receptor-like 1): (TS23, RNA in situ) PMID:21267068
- Haus4 (HAUS augmin-like complex, subunit 4): (TS23, RNA in situ) PMID:21267068
- Jun (Jun proto-oncogene, AP-1 transcription factor subunit): (TS23, RNA in situ) PMID:21267068
- Loxl3 (lysyl oxidase-like 3): (TS23, RNA in situ) PMID:21267068
- Mn1 (Mn1 proto-oncogene, transcriptional regulator): (TS23, RNA in situ) PMID:21267068
- Tmc5 (transmembrane channel-like gene family 5): (TS23, RNA in situ) PMID:21267068
- Wwp2 (WW domain containing E3 ubiquitin protein ligase 2): (TS23, RNA in situ) PMID:21267068
- Zfp422 (zinc finger protein 422): (TS24, immunohistochemistry) PMID:12952191
